# Hyperlipoproteinemia Type II

Organism: Homo sapiens
Source: Harmonizome dataset HuGE Navigator Gene-Phenotype Associations
Set type: phenotype
Association: gene-phenotype associations by automated GWAS curation
Measurement: genetic association by text-mining

Genes (63):
- ADD1 (adducin 1)
- MTTP (microsomal triglyceride transfer protein)
- SCARB1 (scavenger receptor class B member 1)
- SLCO1B1 (solute carrier organic anion transporter family member 1B1)
- CRABP2 (cellular retinoic acid binding protein 2)
- ABCA1 (ATP binding cassette subfamily A member 1)
- TRIB1 (tribbles pseudokinase 1)
- GSTO1 (glutathione S-transferase omega 1)
- SORT1 (sortilin 1)
- LCAT (lecithin-cholesterol acyltransferase)
- SERPINE1 (serpin family E member 1)
- OR13G1 (olfactory receptor family 13 subfamily G member 1)
- ADRB1 (adrenoceptor beta 1)
- F2 (coagulation factor II, thrombin)
- ANGPTL3 (angiopoietin like 3)
- ADRA1A (adrenoceptor alpha 1A)
- APOA4 (apolipoprotein A4)
- CAPG (capping actin protein, gelsolin like)
- ALOX5AP (arachidonate 5-lipoxygenase activating protein)
- NPC1L1 (NPC1 like intracellular cholesterol transporter 1)
- APOC3 (apolipoprotein C3)
- HMGA2 (high mobility group AT-hook 2)
- GNB3 (G protein subunit beta 3)
- LPL (lipoprotein lipase)
- TLR4 (toll like receptor 4)
- NPPA (natriuretic peptide A)
- PCSK9 (proprotein convertase subtilisin/kexin type 9)
- LRP1 (LDL receptor related protein 1)
- MTHFR (methylenetetrahydrofolate reductase)
- CDKN2A (cyclin dependent kinase inhibitor 2A)
- PON2 (paraoxonase 2)
- NR3C1 (nuclear receptor subfamily 3 group C member 1)
- CYP11B2 (cytochrome P450 family 11 subfamily B member 2)
- CFH (complement factor H)
- ABCG8 (ATP binding cassette subfamily G member 8)
- APOB (apolipoprotein B)
- ABCB1 (ATP binding cassette subfamily B member 1)
- ABCG5 (ATP binding cassette subfamily G member 5)
- F7 (coagulation factor VII)
- APOE (apolipoprotein E)
- AGTR1 (angiotensin II receptor type 1)
- LIPC (lipase C, hepatic type)
- SMARCA4 (SWI/SNF related BAF chromatin remodeling complex subunit ATPase 4)
- CELSR2 (cadherin EGF LAG seven-pass G-type receptor 2)
- LDLRAP1 (low density lipoprotein receptor adaptor protein 1)
- SCNN1A (sodium channel epithelial 1 subunit alpha)
- CETP (cholesteryl ester transfer protein)
- NOS3 (nitric oxide synthase 3)
- HNRNPUL1 (heterogeneous nuclear ribonucleoprotein U like 1)
- SELE (selectin E)
- ESR1 (estrogen receptor 1)
- ITGB3 (integrin subunit beta 3)
- ADRB2 (adrenoceptor beta 2)
- CDKN2B (cyclin dependent kinase inhibitor 2B)
- AGT (angiotensinogen)
- ADRB3 (adrenoceptor beta 3)
- FGB (fibrinogen beta chain)
- ACE (angiotensin I converting enzyme)
- PON1 (paraoxonase 1)
- CD93 (CD93 molecule)
- LDLR (low density lipoprotein receptor)
- APOA5 (apolipoprotein A5)
- FABP2 (fatty acid binding protein 2)
